H1-5 (Homo sapiens): relations recorded in curated interaction databases

H1-5 interacts with ABCC5 (IntAct/BioGRID) [PMID 30021884]; ACSF2 (IntAct/BioGRID) [PMID 30021884]; ADGB (IntAct/BioGRID) [PMID 30021884]; AFF4 (IntAct/BioGRID) [PMID 30021884]; AGPAT1 (BioGRID) [PMID 33961781]; AGR2 (BioGRID) [PMID 30575818]; AHCY (IntAct) [PMID 28877994]; ALK (IntAct/BioGRID) [PMID 30021884]; ANAPC4 (IntAct/BioGRID) [PMID 30021884]; ANKRD26 (IntAct/BioGRID) [PMID 30021884]; ANKRD36B (BioGRID) [PMID 33961781]; ANLN (BioGRID) [PMID 31586073]; ANXA9 (BioGRID) [PMID 33961781]; AP2S1 (BioGRID) [PMID 35271311]; APOB (IntAct) [PMID 9685400]; ARHGEF15 (IntAct/BioGRID) [PMID 30021884]; ARHGEF17 (IntAct/BioGRID) [PMID 30021884]; ARMC12 (BioGRID) [PMID 30026490]; ASAP2 (IntAct/BioGRID) [PMID 30021884]; ASCL5 (IntAct/BioGRID) [PMID 30021884]; ATG16L1 (BioGRID) [PMID 30196744]; ATP2B1 (IntAct/BioGRID) [PMID 30021884]; AXIN1 (IntAct/BioGRID) [PMID 30021884]; B3GALNT1 (IntAct/BioGRID) [PMID 28514442]; B3GNT2 (BioGRID) [PMID 33961781].
H1-5 interacts with BAIAP2 (IntAct/BioGRID) [PMID 30021884]; BICD1 (IntAct/BioGRID) [PMID 30021884]; BICD2 (IntAct/BioGRID) [PMID 30021884]; BLOC1S5 (BioGRID) [PMID 33961781]; BMS1 (BioGRID) [PMID 33961781]; BRD4 (BioGRID) [PMID 32416067]; BRWD3 (BioGRID) [PMID 31753913]; BTF3 (BioGRID) [PMID 33644029]; C18orf21 (BioGRID) [PMID 33961781]; C9orf43 (IntAct/BioGRID) [PMID 30021884]; CALY (IntAct/BioGRID) [PMID 30021884]; CAMKMT (IntAct/BioGRID) [PMID 30021884]; CASP8 (IntAct) [PMID 34591642]; CASQ2 (IntAct/BioGRID) [PMID 30021884]; CBX3 (HPRD) [PMID 17540172]; CBX5 (BioGRID) [PMID 16762841]; CBX6 (BioGRID) [PMID 21282530, 33961781]; CBX8 (IntAct/BioGRID) [PMID 26496610, 30021884]; CCDC116 (IntAct/BioGRID) [PMID 30021884]; CCDC168 (IntAct/BioGRID) [PMID 30021884]; CCDC89 (IntAct/BioGRID) [PMID 30021884]; CCNA1 (BioGRID) [PMID 11259605, 16191191]; CCNA2 (BioGRID) [PMID 8662825, 15800615]; CCNB1 (BioGRID) [PMID 8662825, 20956543]; CCNE1 (BioGRID) [PMID 8662825, 15514162, 15670215, 19318554].
H1-5 interacts with CCR1 (BioGRID) [PMID 33961781]; CDC42 (BioGRID) [PMID 31478661]; CDK1 (BioGRID) [PMID 8663071, 9668078, 11516829, 11980914, 16205633, 18560763 and 1 more]; CDK13 (BioGRID) [PMID 33961781]; CDK2 (BIND/BioGRID/HPRD) [PMID 7629134, 11259605, 11980914, 14612406, 14681231, 14701826 and 10 more]; CDK5 (BioGRID) [PMID 11516829]; CDKN1A (BioGRID) [PMID 8662825]; CDKN1B (BioGRID) [PMID 17671428]; CDX2 (IntAct/BioGRID) [PMID 30021884]; CENPC (IntAct/BioGRID) [PMID 30021884, 33961781]; CENPQ (IntAct/BioGRID) [PMID 30021884]; CEP135 (IntAct) [PMID 35709258]; CEP63 (IntAct) [PMID 35709258]; CEP83 (IntAct/BioGRID) [PMID 30021884]; CFAP58 (IntAct/BioGRID) [PMID 30021884]; CFTR (IntAct) [PMID 29924966]; CHERP (BioGRID) [PMID 33961781]; CHMP4B (BioGRID) [PMID 31586073]; CHMP4C (BioGRID) [PMID 31586073]; CIT (BioGRID) [PMID 31586073]; CLDN10 (IntAct/BioGRID) [PMID 30021884]; CMSS1 (BioGRID) [PMID 33961781]; CMTR1 (BioGRID) [PMID 30320910]; CNBP (BioGRID) [PMID 35271311]; CNTRL (IntAct/BioGRID) [PMID 30021884].
H1-5 interacts with CSGALNACT1 (BioGRID) [PMID 33961781]; CTTN (IntAct) [PMID 28877994]; CUL5 (BioGRID) [PMID 22863883]; CXADR (IntAct/BioGRID) [PMID 30021884]; CYP3A43 (BioGRID) [PMID 33961781]; DAXX (BioGRID) [PMID 33961781]; DCPS (BioGRID) [PMID 29478914]; DDX10 (IntAct/BioGRID) [PMID 30021884]; DDX19B (IntAct/BioGRID) [PMID 28514442]; DDX21 (BioGRID) [PMID 33961781]; DDX24 (BioGRID) [PMID 35864588]; DDX27 (BioGRID) [PMID 33961781]; DDX31 (BioGRID) [PMID 33961781]; DENND2A (IntAct/BioGRID) [PMID 30021884]; DFFB (IntAct) [PMID 19882353]; DGKZ (BioGRID) [PMID 33961781]; DGUOK (IntAct/BioGRID) [PMID 26186194, 28514442, 33961781]; DHX30 (IntAct/BioGRID) [PMID 30021884, 33961781]; DHX57 (BioGRID) [PMID 33961781]; DHX8 (BioGRID) [PMID 33961781]; DIP2A (IntAct/BioGRID) [PMID 30021884]; DKC1 (BioGRID) [PMID 33961781]; DNAH17 (IntAct/BioGRID) [PMID 30021884]; DRD3 (BioGRID) [PMID 33961781]; DSP (IntAct/BioGRID) [PMID 30021884].
H1-5 interacts with ECT2 (BioGRID) [PMID 31586073]; EEF1A1 (IntAct/BioGRID) [PMID 30021884]; EFCAB5 (IntAct/BioGRID) [PMID 30021884]; EFCAB7 (IntAct/BioGRID) [PMID 30021884]; EFTUD2 (BioGRID) [PMID 28515276]; EHBP1 (IntAct/BioGRID) [PMID 30021884]; EHMT2 (HPRD) [PMID 17540172]; EIF2AK1 (IntAct/BioGRID) [PMID 30021884]; EIF3CL (IntAct/BioGRID) [PMID 30021884]; ELAVL2 (BioGRID) [PMID 33961781]; EMSY (IntAct/BioGRID) [PMID 30021884]; EOGT (IntAct/BioGRID) [PMID 30021884]; EYA1 (BioGRID) [PMID 28675297]; EZH2 (BioGRID) [PMID 36517590]; FANCD2 (BioGRID) [PMID 31180492]; FARS2 (BioGRID) [PMID 33961781]; FBXW7 (BioGRID) [PMID 33658012]; FN1 (IntAct/BioGRID) [PMID 19738201]; FOLR1 (BioGRID) [PMID 34185411]; FOXO1 (BioGRID) [PMID 36964488]; FOXP3 (BioGRID) [PMID 21654845]; FTSJ3 (BioGRID) [PMID 33961781]; FXR1 (IntAct/BioGRID) [PMID 30021884]; GATA4 (IntAct/BioGRID) [PMID 30021884]; GATD3 (BioGRID) [PMID 33961781].
H1-5 interacts with GBP6 (IntAct/BioGRID) [PMID 30021884]; GDF9 (IntAct/BioGRID) [PMID 30021884]; GLE1 (BioGRID) [PMID 33961781]; GLYR1 (BioGRID) [PMID 33961781]; GNA12 (IntAct) [PMID 30021884]; GNG8 (BioGRID) [PMID 33961781]; GOT1 (BioGRID) [PMID 33961781]; GPATCH8 (IntAct) [PMID 30021884]; GPBP1 (IntAct/BioGRID) [PMID 28514442]; GPRASP1 (IntAct/BioGRID) [PMID 30021884]; GPX7 (BioGRID) [PMID 23123197]; GRK3 (IntAct/BioGRID) [PMID 30021884]; H1-0 (IntAct/BioGRID) [PMID 30021884]; H1-1 (IntAct/BioGRID/HPRD) [PMID 11266453, 30021884]; H1-10 (BioGRID) [PMID 22863883]; H1-2 (IntAct/BioGRID) [PMID 30021884]; H1-3 (IntAct/BioGRID) [PMID 30021884]; H1-4 (IntAct/BioGRID) [PMID 30021884]; H1-6 (BioGRID) [PMID 33961781]; H2AB1 (HPRD) [PMID 11266453]; H2AB2 (HPRD) [PMID 11266453]; H2AB3 (HPRD) [PMID 11266453]; H2AC12 (IntAct/BioGRID) [PMID 30021884]; H2AC21 (IntAct/BioGRID) [PMID 30021884, 33961781]; H2AC4 (IntAct/BioGRID) [PMID 30021884].
H1-5 interacts with H2AC8 (IntAct/BioGRID) [PMID 30021884]; H2BC18 (IntAct/BioGRID) [PMID 30021884]; H2BC21 (IntAct/BioGRID/HPRD) [PMID 11266453, 30021884]; H2BC9 (IntAct/BioGRID) [PMID 30021884]; H3-3A (BioGRID) [PMID 17403666]; H3-3B (BioGRID) [PMID 17403666]; H3-4 (IntAct/BioGRID/HPRD) [PMID 11266453, 30021884]; H3-7 (BioGRID) [PMID 30021884]; H3C1 (BioGRID) [PMID 23319141]; H3C10 (BioGRID) [PMID 23319141]; H3C11 (BioGRID) [PMID 23319141]; H3C12 (BioGRID) [PMID 23319141]; H3C13 (IntAct) [PMID 30021884]; H3C14 (IntAct) [PMID 30021884]; H3C15 (IntAct) [PMID 30021884]; H3C2 (BioGRID) [PMID 23319141]; H3C3 (BioGRID) [PMID 23319141]; H3C4 (BioGRID) [PMID 23319141]; H3C6 (BioGRID) [PMID 23319141]; H3C7 (BioGRID) [PMID 23319141]; H3C8 (BioGRID) [PMID 23319141]; H4C1 (IntAct/BioGRID) [PMID 30021884, 30804502]; H4C11 (IntAct/BioGRID) [PMID 30021884, 30804502]; H4C12 (IntAct/BioGRID) [PMID 30021884, 30804502]; H4C13 (IntAct/BioGRID) [PMID 30021884, 30804502].
H1-5 interacts with H4C14 (IntAct/BioGRID) [PMID 30021884, 30804502]; H4C15 (IntAct/BioGRID) [PMID 30021884, 30804502]; H4C16 (IntAct/BioGRID) [PMID 30021884, 30804502]; H4C2 (IntAct/BioGRID) [PMID 30021884, 30804502]; H4C3 (IntAct/BioGRID) [PMID 30021884, 30804502]; H4C4 (IntAct/BioGRID) [PMID 30021884, 30804502]; H4C5 (IntAct/BioGRID) [PMID 30021884, 30804502]; H4C6 (IntAct/BioGRID) [PMID 30021884, 30804502]; H4C8 (IntAct/BioGRID) [PMID 30021884, 30804502]; H4C9 (IntAct/BioGRID) [PMID 30021884, 30804502]; HAX1 (IntAct/BioGRID) [PMID 28514442]; HDAC6 (BioGRID) [PMID 35676659]; HELLS (BioGRID) [PMID 33288900]; HERC5 (BioGRID) [PMID 33961781]; HIRA (IntAct/BioGRID) [PMID 30021884]; HMGA1 (IntAct/BioGRID) [PMID 30021884]; HMGA2 (IntAct/BioGRID) [PMID 30021884]; HMGB1 (IntAct/BioGRID) [PMID 29721183]; HMGN2 (IntAct/BioGRID) [PMID 30021884]; HMMR (IntAct/BioGRID) [PMID 30021884]; HNRNPD (BioGRID) [PMID 26318153]; HNRNPU (IntAct/BioGRID) [PMID 26496610]; HP1BP3 (IntAct/BioGRID) [PMID 30021884]; HPF1 (BioGRID) [PMID 27067600, 28190768]; HRAS (IntAct) [PMID 34591642].
H1-5 interacts with HSP90B1 (IntAct/BioGRID) [PMID 30021884]; HSPA1L (IntAct/BioGRID) [PMID 30021884]; HSPA8 (IntAct/BioGRID) [PMID 28514442]; HYOU1 (IntAct/BioGRID) [PMID 30021884]; IKZF1 (BioGRID) [PMID 35583604]; IKZF3 (BioGRID) [PMID 35583604]; ILDR2 (IntAct/BioGRID) [PMID 30021884]; IMP4 (BioGRID) [PMID 33961781]; INTS15 (IntAct/BioGRID) [PMID 30021884]; IPO7 (BioGRID) [PMID 33961781]; IQCA1L (IntAct/BioGRID) [PMID 30021884]; IQGAP2 (IntAct/BioGRID) [PMID 30021884]; IRAK4 (BioGRID) [PMID 15927069]; IREB2 (IntAct/BioGRID) [PMID 30021884]; ITGA4 (BioGRID) [PMID 22623428]; KAT2A (BioGRID) [PMID 10373431]; KAT2B (BioGRID) [PMID 10373431]; KDELR2 (BioGRID) [PMID 33961781]; KIF14 (BioGRID) [PMID 31586073]; KIF20A (BioGRID) [PMID 31586073]; KIF22 (IntAct/BioGRID) [PMID 30021884]; KIF23 (BioGRID) [PMID 31586073]; KIF2B (IntAct/BioGRID) [PMID 30021884]; KLK10 (BioGRID) [PMID 33961781]; KRR1 (BioGRID) [PMID 33961781].
H1-5 interacts with L3MBTL1 (HPRD) [PMID 17540172]; LAMA2 (IntAct/BioGRID) [PMID 30021884]; LARP1B (BioGRID) [PMID 33961781]; LARP7 (IntAct/BioGRID) [PMID 30021884]; LIN28A (IntAct) [PMID 34816099]; LMNA (IntAct/BioGRID) [PMID 25948554, 30021884]; LMO7 (IntAct/BioGRID) [PMID 30021884]; LOX (HPRD) [PMID 12686141]; LOXL2 (BioGRID) [PMID 31409639]; MAN2A2 (IntAct/BioGRID) [PMID 30021884]; MAP1LC3B (BioGRID) [PMID 33545068]; MAP4 (IntAct/BioGRID) [PMID 30021884]; MAPK9 (IntAct/BioGRID) [PMID 26186194, 28514442, 33961781]; MAPT (IntAct) [PMID 35063084]; MBNL1 (BioGRID) [PMID 33961781]; MCRS1 (IntAct/BioGRID) [PMID 30021884]; MELK (HPRD) [PMID 16216881]; MEPE (IntAct/BioGRID) [PMID 30021884]; METTL25 (IntAct/BioGRID) [PMID 30021884]; MFAP1 (IntAct/BioGRID) [PMID 30021884]; MGAT4C (IntAct/BioGRID) [PMID 30021884]; MICALL2 (BioGRID) [PMID 36307841]; MLLT1 (BIND/BioGRID) [PMID 15856011]; MLLT10 (IntAct/BioGRID) [PMID 30021884]; MMRN1 (IntAct/BioGRID) [PMID 30021884].
H1-5 interacts with MPHOSPH10 (BioGRID) [PMID 33961781]; MSX2 (BioGRID) [PMID 35356984]; MT-CO2 (BioGRID) [PMID 30021884]; MYBL2 (IntAct/BioGRID) [PMID 30021884]; MYC (BioGRID) [PMID 29467282, 35013218]; MYCN (BioGRID) [PMID 35013218]; MYH14 (IntAct/BioGRID) [PMID 30021884]; MYO9B (IntAct/BioGRID) [PMID 30021884]; NAALADL1 (IntAct/BioGRID) [PMID 30021884]; NAPA (IntAct) [PMID 28877994]; NAPG (IntAct) [PMID 28877994]; NCAPH (IntAct/BioGRID) [PMID 30021884]; NCL (IntAct/BioGRID) [PMID 30021884, 33961781]; NEK9 (IntAct/BioGRID) [PMID 30021884]; NFKB1 (IntAct) [PMID 25609649]; NLRP3 (IntAct/BioGRID) [PMID 26496610]; NMI (BioGRID) [PMID 22863883]; NMNAT1 (BioGRID) [PMID 33961781]; NMU (IntAct/BioGRID) [PMID 30021884]; NOP2 (IntAct/BioGRID) [PMID 30021884]; NPM1 (IntAct/BioGRID) [PMID 25349213, 26496610]; NR2C2 (BioGRID) [PMID 30463901]; NSA2 (BioGRID) [PMID 33961781]; NSD1 (BioGRID) [PMID 24412544]; NSD2 (BioGRID) [PMID 33961781].
H1-5 interacts with NTRK1 (BioGRID) [PMID 25921289]; NUDCD2 (BioGRID) [PMID 32665550]; NUFIP1 (IntAct/BioGRID) [PMID 26186194, 28514442, 33961781]; NUPR1 (BioGRID) [PMID 32780723]; OAS3 (IntAct/BioGRID) [PMID 30833792]; OFCC1 (IntAct/BioGRID) [PMID 30021884]; P2RY6 (IntAct/BioGRID) [PMID 30833792]; PABPC4 (BioGRID) [PMID 35271311]; PABPC4L (BioGRID) [PMID 33961781]; PAK4 (IntAct) [PMID 29100370]; PARD3B (IntAct/BioGRID) [PMID 30021884]; PARP1 (BioGRID) [PMID 27067600, 28190768, 35013556]; PARP2 (BioGRID) [PMID 28190768]; PBRM1 (IntAct/BioGRID) [PMID 30021884]; PDCD11 (IntAct) [PMID 30021884]; PDIA4 (IntAct/BioGRID) [PMID 30021884]; PDS5A (IntAct/BioGRID) [PMID 30021884]; PDZD8 (IntAct/BioGRID) [PMID 30021884]; PHF11 (BioGRID) [PMID 33961781]; PHF3 (IntAct/BioGRID) [PMID 30021884]; PHF8 (IntAct/BioGRID) [PMID 30021884]; PHGDH (IntAct) [PMID 28877994]; PIGT (BioGRID) [PMID 33961781]; PIWIL4 (IntAct/BioGRID) [PMID 30021884]; PLA2G4F (IntAct/BioGRID) [PMID 30021884].
H1-5 interacts with PLD5 (BioGRID) [PMID 33961781]; PLEKHA7 (IntAct) [PMID 28877994]; POLDIP3 (IntAct/BioGRID) [PMID 30021884]; POLR3A (BioGRID) [PMID 35831314]; POU5F1 (BioGRID) [PMID 26687479]; PPAN (BioGRID) [PMID 33961781]; PPP1CC (BioGRID) [PMID 30344098]; PPP4R3A (IntAct/BioGRID) [PMID 30021884]; PRC1 (BioGRID) [PMID 31586073]; PRDM15 (IntAct/BioGRID) [PMID 30021884]; PRKCA (BioGRID) [PMID 8663071, 15927069]; PRKCB (BioGRID) [PMID 8663071]; PRKCD (BioGRID) [PMID 11839738, 15978696]; PRKCZ (BioGRID) [PMID 8663071]; PRP4K (IntAct/BioGRID) [PMID 30021884]; PSMD14 (BioGRID) [PMID 30745168]; PTDSS1 (BioGRID) [PMID 33961781]; PUM3 (BioGRID) [PMID 33961781]; PURA (BioGRID) [PMID 33961781]; RAD21 (BioGRID) [PMID 22145905]; RAD54L2 (IntAct/BioGRID) [PMID 30021884]; RAN (IntAct/BioGRID) [PMID 30021884]; RANBP9 (BioGRID) [PMID 35833506]; RAPGEF2 (IntAct/BioGRID) [PMID 30021884]; RARA (BioGRID) [PMID 25349213, 26496610].
H1-5 interacts with RB1 (HPRD) [PMID 17540172]; RBM19 (BioGRID) [PMID 33961781]; RBM28 (BioGRID) [PMID 33961781]; RBM5 (BioGRID) [PMID 33961781]; RBMX2 (BioGRID) [PMID 33961781]; REPS2 (IntAct/BioGRID) [PMID 30021884]; REV3L (IntAct/BioGRID) [PMID 30021884]; REXO4 (BioGRID) [PMID 33961781]; RIOK1 (BioGRID) [PMID 21081503]; RIPK3 (BioGRID) [PMID 29883609]; RNF113A (BioGRID) [PMID 35819319]; RPL10 (IntAct/BioGRID) [PMID 26496610]; RPL10A (BioGRID) [PMID 33961781]; RPL18 (BioGRID) [PMID 33961781]; RPL23A (BioGRID) [PMID 33961781]; RPL26 (BioGRID) [PMID 33961781]; RPL26L1 (BioGRID) [PMID 33961781]; RPL3 (BioGRID) [PMID 33961781]; RPL31 (BioGRID) [PMID 33961781]; RPL36AL (BioGRID) [PMID 33961781]; RPL37A (BioGRID) [PMID 33961781]; RPL4 (BioGRID) [PMID 33961781]; RPLP0 (BioGRID) [PMID 33961781]; RPLP2 (BioGRID) [PMID 33961781]; RPN1 (IntAct) [PMID 28877994].
H1-5 interacts with RPRD1B (IntAct) [PMID 28877994]; RPRD2 (IntAct/BioGRID) [PMID 30021884]; RPS10 (BioGRID) [PMID 33961781]; RPS13 (BioGRID) [PMID 33961781]; RPS14 (BioGRID) [PMID 33961781]; RPS15 (BioGRID) [PMID 33961781]; RPS16 (BioGRID) [PMID 33961781]; RPS17 (BioGRID) [PMID 33961781]; RPS18 (BioGRID) [PMID 33961781]; RPS19 (IntAct/BioGRID) [PMID 30021884, 33961781]; RPS2 (BioGRID) [PMID 33961781]; RPS20 (BioGRID) [PMID 33961781]; RPS25 (BioGRID) [PMID 33961781]; RPS28 (BioGRID) [PMID 33961781]; RPS3 (BioGRID) [PMID 33961781]; RPS3A (BioGRID) [PMID 33961781]; RPS5 (BioGRID) [PMID 33961781]; RPS6KA5 (HPRD) [PMID 9873047]; RPS9 (BioGRID) [PMID 33961781]; RPSA (IntAct) [PMID 28877994]; RRBP1 (IntAct) [PMID 28877994]; RRP12 (BioGRID) [PMID 33961781]; RRP8 (BioGRID) [PMID 33961781]; RSBN1 (BioGRID) [PMID 33961781]; RSL1D1 (BioGRID) [PMID 33961781].
H1-5 interacts with RSPO1 (IntAct/BioGRID) [PMID 30021884]; RSPRY1 (IntAct) [PMID 28877994]; RUFY1 (BioGRID) [PMID 36282215]; SAFB (IntAct) [PMID 28877994]; SATB1 (IntAct/BioGRID) [PMID 30021884]; SCAF1 (BioGRID) [PMID 33961781]; SCN4A (IntAct/BioGRID) [PMID 30021884]; SDC4 (IntAct) [PMID 28877994]; SEC13 (IntAct) [PMID 28877994]; SEC23A (IntAct) [PMID 28877994]; SEC23B (IntAct) [PMID 28877994]; SEC24C (IntAct) [PMID 28877994]; SEH1L (IntAct) [PMID 28877994]; SEMA7A (IntAct) [PMID 28877994]; SENP3 (IntAct) [PMID 30021884]; SEPHS1 (IntAct) [PMID 28877994]; SEPTIN1 (IntAct/BioGRID) [PMID 30021884]; SEPTIN2 (IntAct) [PMID 28877994]; SEPTIN7 (IntAct) [PMID 28877994]; SERPINA5 (IntAct/BioGRID) [PMID 30021884]; SERPINH1 (IntAct/BioGRID) [PMID 11581402, 28877994]; SET (IntAct) [PMID 28877994]; SETD1A (IntAct) [PMID 28877994]; SF1 (IntAct) [PMID 28877994]; SF3B1 (BioGRID) [PMID 33961781].
H1-5 interacts with SF3B2 (BioGRID) [PMID 33961781]; SFPQ (IntAct) [PMID 28877994]; SGF29 (IntAct) [PMID 28877994]; SGTA (IntAct) [PMID 28877994]; SH3GL1 (IntAct) [PMID 28877994]; SH3KBP1 (IntAct) [PMID 28877994]; SHKBP1 (IntAct) [PMID 28877994]; SHMT2 (BioGRID) [PMID 22863883]; SIPA1L3 (IntAct) [PMID 28877994]; SIRT1 (BIND/HPRD) [PMID 15469825]; SLBP (IntAct) [PMID 28877994]; SLC16A6 (IntAct/BioGRID) [PMID 30021884]; SLC6A9 (IntAct/BioGRID) [PMID 30021884]; SLFN11 (BioGRID) [PMID 33536335]; SLIT3 (IntAct/BioGRID) [PMID 30021884]; SLX4IP (BioGRID) [PMID 31495888]; SMC5 (IntAct/BioGRID) [PMID 30021884]; SMN1 (IntAct) [PMID 28877994]; SMN2 (IntAct) [PMID 28877994]; SMTN (IntAct) [PMID 28877994]; SNRNP70 (IntAct) [PMID 28877994]; SNW1 (IntAct) [PMID 28877994]; SNX9 (IntAct) [PMID 28877994]; SORBS1 (IntAct) [PMID 28877994]; SORBS2 (IntAct) [PMID 28877994].
H1-5 interacts with SOS1 (IntAct/BioGRID) [PMID 30021884]; SOX13 (BioGRID) [PMID 33961781]; SP140 (IntAct/BioGRID) [PMID 30021884]; SPINT1 (IntAct) [PMID 28877994]; SPTAN1 (IntAct) [PMID 28877994]; SPTBN1 (IntAct) [PMID 28877994]; SQSTM1 (IntAct) [PMID 28877994]; SRC (IntAct) [PMID 28877994]; SRRM2 (IntAct) [PMID 28877994]; SRRT (IntAct) [PMID 28877994]; SRSF1 (BioGRID) [PMID 33961781]; SSBP2 (BioGRID) [PMID 33961781]; SSR1 (IntAct) [PMID 28877994]; SSUH2 (BioGRID) [PMID 33961781]; STAG2 (IntAct/BioGRID) [PMID 30021884]; STAT3 (IntAct) [PMID 34591642]; STAU1 (BioGRID) [PMID 33961781, 36232890]; STOML2 (IntAct) [PMID 28877994]; STON2 (IntAct) [PMID 28877994]; SURF6 (BioGRID) [PMID 33961781]; SVIL (IntAct/BioGRID) [PMID 30021884]; SYNE1 (IntAct/BioGRID) [PMID 30021884]; SYNE2 (BioGRID) [PMID 30021884]; SYT16 (IntAct/BioGRID) [PMID 28514442]; TAAR3P (IntAct) [PMID 30021884].
H1-5 interacts with TASOR2 (IntAct/BioGRID) [PMID 30021884]; TBC1D32 (IntAct/BioGRID) [PMID 30021884]; TCF21 (IntAct/BioGRID) [PMID 30021884]; TEX10 (IntAct/BioGRID) [PMID 30021884]; TM9SF4 (IntAct/BioGRID) [PMID 26496610]; TMEM143 (IntAct/BioGRID) [PMID 30021884]; TMEM276 (BioGRID) [PMID 22863883]; TMEM35B (BioGRID) [PMID 33961781]; TNF (BioGRID) [PMID 27545878]; TNNT1 (IntAct/BioGRID) [PMID 30021884]; TOE1 (BioGRID) [PMID 33961781]; TOMM20 (IntAct/BioGRID) [PMID 30021884]; TONSL (IntAct/BioGRID) [PMID 21113133]; TPD52L3 (IntAct/BioGRID) [PMID 30021884]; TPPP (IntAct/BioGRID) [PMID 30021884]; TPRKB (IntAct/BioGRID) [PMID 30021884]; TRIM37 (BioGRID) [PMID 33194618]; TRIM67 (BioGRID) [PMID 36215168]; TRIM7 (BioGRID) [PMID 32853985]; TSKS (IntAct/BioGRID) [PMID 30021884]; TSR1 (IntAct/BioGRID) [PMID 30021884]; TTLL1 (IntAct/BioGRID) [PMID 30021884]; TTN (IntAct/BioGRID) [PMID 30021884]; TXLNA (IntAct/BioGRID) [PMID 30021884]; U2SURP (BioGRID) [PMID 33961781].
H1-5 interacts with USP16 (IntAct/BioGRID) [PMID 30021884]; USP48 (BioGRID) [PMID 36607699]; USP6NL (BioGRID) [PMID 33961781]; UTP18 (IntAct/BioGRID) [PMID 30021884]; UTP23 (BioGRID) [PMID 33961781]; UTP3 (IntAct/BioGRID) [PMID 30021884]; VAX1 (IntAct/BioGRID) [PMID 30021884]; VCAM1 (IntAct/BioGRID) [PMID 19738201, 22623428]; VCL (IntAct/BioGRID) [PMID 30021884]; VCP (BioGRID) [PMID 35562734]; VPS4B (IntAct/BioGRID) [PMID 30021884]; VSIG1 (IntAct/BioGRID) [PMID 30021884]; WDR87 (IntAct/BioGRID) [PMID 30021884]; WFIKKN1 (IntAct/BioGRID) [PMID 30021884]; WNK3 (IntAct/BioGRID) [PMID 30021884]; XIRP2 (IntAct/BioGRID) [PMID 30021884]; XPNPEP2 (IntAct/BioGRID) [PMID 30021884]; YAP1 (BioGRID) [PMID 25796446]; YBX1 (IntAct/BioGRID) [PMID 25497084, 33961781]; YBX3 (BioGRID) [PMID 33961781]; YJU2B (IntAct/BioGRID) [PMID 30021884]; YTHDC2 (BioGRID) [PMID 33961781]; ZBTB1 (BioGRID) [PMID 24657165]; ZC3HAV1 (BioGRID) [PMID 33961781]; ZCCHC3 (BioGRID) [PMID 33961781].
H1-5 interacts with ZCRB1 (BioGRID) [PMID 33961781]; ZDBF2 (IntAct/BioGRID) [PMID 30021884]; ZDHHC5 (IntAct) [PMID 31402609]; ZFC3H1 (IntAct/BioGRID) [PMID 30021884]; ZFTRAF1 (BioGRID) [PMID 22863883]; ZMPSTE24 (IntAct/BioGRID) [PMID 30021884]; ZNF341 (IntAct/BioGRID) [PMID 30021884]; ZNF397 (BioGRID) [PMID 33961781]; ZNF536 (IntAct/BioGRID) [PMID 30021884]; ZNF70 (BioGRID) [PMID 33961781]; ZNF777 (BioGRID) [PMID 33961781]; ZRANB1 (BioGRID) [PMID 35944360]; ZSCAN20 (IntAct/BioGRID) [PMID 28514442]; ZSCAN5B (IntAct/BioGRID) [PMID 30021884].